Organism: Schizosaccharomyces pombe
Source: PomBase single-locus phenotype annotations

Genes whose perturbation gives this phenotype (2):
- swi2 (DNA recombination mediator Swi2): swi2delta (deletion, microscopy) PMID:17304215
- sfr1 (DNA recombination mediator Sfr1): sfr1delta (deletion, microscopy) PMID:17304215

Phenotype: abolished nuclear foci
A cell phenotype observed in the vegetative growth phase of the life cycle in which the nuclear foci are absent.
Identifier: FYPO:0008168
Parent terms: is a abnormal cellular physical quality phenotype
